Gene set: Pancreatic cancer
Species: Homo sapiens
Database: Harmonizome dataset GWAS Catalog SNP-Phenotype Associations
Description: An endocrine gland cancer located_in the pancreas. (Human Disease Ontology, DOID_1793)
Link: https://www.ebi.ac.uk/gwas/search?query=Pancreatic cancer
Set type: phenotype
Association: gene-phenotype associations by manual GWAS curation
Measurement: genetic association by data aggregation from genome-wide association and other genetic association studies

Genes (20):
BACH1, TAFA5, NR5A2, DAB2, ABO, SBF2, LOC102723457, BICD1, DPP6, LDLRAD4, CLPTM1L, LOC101928923, DELEC1, GRID1, RNF149, MYO1D, PRKN, RNF43, LOC101929141, GTF2H1
